Organism: Homo sapiens
Source: Harmonizome dataset GO Biological Process Annotations
Set type: biological process
Association: gene-biological process associations from curated gene annotations
Measurement: association by literature curation

Genes (19):
SFSWAP, SAP18, CELF4, C1QBP, SRSF4, SRSF9, PTBP3, SRSF6, SRSF12, PTBP1, PTBP2, RNPS1, HNRNPA2B1, U2AF2, SRSF10, SRSF7, RPS13, RBMX, RBM42

Set: negative regulation of rna splicing
Any process that stops, prevents, or reduces the frequency, rate or extent of RNA splicing. (Gene Ontology, GO_0033119)
Link: http://amigo.geneontology.org/amigo/term/GO:0033119
